BDH2
Homo sapiens, Harmonizome dataset Pathway Commons Protein-Protein Interactions

3-hydroxybutyrate dehydrogenase, type 2.  (NCBI Entrez Gene Database, 56898)

Link: http://www.ncbi.nlm.nih.gov/gene/56898
Set type: interacting protein
Association: protein-protein associations from low-throughput or high-throughput protein-protein interaction data
Measurement: association by data aggregation

Genes (37):
HIKESHI NT5C SNCA RPS15 BOLA2 DIAPH1 PARP4 SULT1A2 MTRES1 NDUFB8 H1-0 ACOT11 BTF3L4 NRDC MIEN1 DMAC2L MDP1 GADD45GIP1 KIFBP MRPL23 RABGGTB UFM1 NDUFB4 MRPL22 MTIF3
MYO18A CLU TSLIG1 SUGT1 OXR1 UBC PRMT1 EEF1B2 GFER EIF4A3 EIF5B APOE
